# arginine degradation VI (arginase 2 pathway)

Organism: Saccharomyces cerevisiae
Source: YeastCyc, ConsensusPathDB

Genes (3):
- CAR1 (arginase)
- CAR2 (ornithine-oxo-acid transaminase)
- PRO3 (pyrroline-5-carboxylate reductase)
